Relations of Homo sapiens RFESD in curated interaction databases, through Pathway Commons

RFESD interacts with AK2 (BioGRID) [PMID 35831314]; CIAO1 (BioGRID) [PMID 33961781]; GPIHBP1 (BioGRID) [PMID 33961781]; HBQ1 (IntAct/BioGRID) [PMID 25416956, 31515488, 32296183]; MAD2L1BP (BioGRID) [PMID 33961781]; PRKAA1 (BioGRID) [PMID 33961781]; PRKAB1 (BioGRID) [PMID 33961781]; PRKAG1 (BioGRID) [PMID 33961781]; QNG1 (BioGRID) [PMID 35831314].